# specific granule (GO:0042581)

Organism: Mus musculus
Source: miEAA, GO Annotations indirect mature

microRNAs (34):
mmu-miR-3066-5p, mmu-miR-34b-5p, mmu-miR-466m-5p, mmu-miR-466n-5p, mmu-miR-466f, mmu-miR-1a-3p, mmu-miR-466i-5p, mmu-miR-206-3p, mmu-miR-717, mmu-miR-466h-5p, mmu-miR-329-3p, mmu-miR-3097-3p, mmu-miR-24-3p, mmu-miR-466j, mmu-miR-466f-5p, mmu-miR-148b-3p, mmu-miR-148a-3p, mmu-miR-466d-5p, mmu-miR-129-5p, mmu-miR-669m-5p, mmu-miR-1933-3p, mmu-miR-466k, mmu-miR-1960, mmu-miR-466q, mmu-miR-453,
mmu-miR-152-3p, mmu-miR-7a-5p, mmu-miR-466l-5p, mmu-miR-434-3p, mmu-miR-15a-5p, mmu-miR-7b-5p, mmu-miR-362-3p, mmu-let-7b-5p, mmu-miR-488-3p
